Synaptic term: anterograde dendritic transport of neurotransmitter receptor complex
Species: Homo sapiens
Database: SynGO
GO term: GO:0098971

Annotated genes (2):
- KIF5A (kinesin family member 5A): PMID 11986669 (cultneuron, confocal, overexpression)
- KIF17 (kinesin family member 17): PMID 22514311 (intacttissue, cultneuron, confocal, patchclamp, knockout)
